Organism: Homo sapiens
Source: DGIdb

Targets (4):
- GRM2 (glutamate metabotropic receptor 2): inhibitor; GuideToPharmacology
- GRM3 (glutamate metabotropic receptor 3): inhibitor; GuideToPharmacology
- GRM6 (glutamate metabotropic receptor 6): inhibitor; GuideToPharmacology
- GRM7 (glutamate metabotropic receptor 7): inhibitor; GuideToPharmacology

Compound: [3H]LY341495
